microRNA set: negative regulation of apoptotic DNA fragmentation (GO:1902511)
Species: Mus musculus
Database: miEAA, GO Annotations indirect mature

microRNAs (6):
mmu-miR-546 mmu-miR-329-3p mmu-miR-709 mmu-miR-298-5p mmu-miR-362-3p mmu-miR-672-5p
